Organism: Homo sapiens
Source: Harmonizome dataset Reactome Pathways 2014
Set type: pathway

Genes (71):
AAAS, ARIH1, EIF2AK2, EIF4A1, EIF4A2, EIF4A3, EIF4E, EIF4E2, EIF4E3, EIF4G1, EIF4G2, EIF4G3, FLNB, HERC5, IFIT1, IRF3, ISG15, JAK1, KPNA1, KPNA2, KPNA3, KPNA4, KPNA5, KPNA7, KPNB1,
MAPK3, MX1, MX2, NEDD4, NUP107, NUP133, NUP153, NUP155, NUP160, NUP188, NUP205, NUP210, NUP214, NUP35, NUP37, NUP42, NUP43, NUP50, NUP54, NUP58, NUP62, NUP85, NUP88, NUP93, NUP98,
PIN1, PLCG1, POM121, PPM1B, RAE1, RANBP2, RIGI, RPS27A, SEH1L, STAT1, TPR, TRIM25, UBA52, UBA7, UBB, UBC, UBE2E1, UBE2L6, UBE2N, USP18, USP41P

Set: Antiviral mechanism by IFN-stimulated genes
Link: http://www.reactome.org/PathwayBrowser/#/R-HSA-1169410
